GO term: protein localization to mitochondrion
Species: Sus scrofa
Database: Gene Ontology annotations
Description: A process in which a protein is transported to, or maintained in, a location within the mitochondrion.
Identifier: GO:0070585
Synonyms: protein localisation in mitochondrion; protein localization in mitochondrion
Parent terms: is a protein localization to organelle
Child terms with annotated genes: protein import into mitochondrial matrix (24); protein insertion into mitochondrial membrane (9); maintenance of protein location in mitochondrion (3); alpha helical protein insertion into mitochondrial outer membrane (2)
Aspect: biological process
Evidence codes: IBA biological aspect of ancestor; IEA electronic annotation; ISS sequence or structural similarity

Genes annotated directly (3):
- IMMP2L (inner mitochondrial membrane peptidase subunit 2): involved in, IEA; IBA
- SARM1 (sterile alpha and TIR motif containing 1): involved in, ISS
- DNAJA1 (DnaJ heat shock protein family (Hsp40) member A1): involved in, IBA; IEA

Genes annotated directly: involved in, IBA (6):
- IMMP1L (inner mitochondrial membrane peptidase subunit 1)
- MFF (mitochondrial fission factor)
- PMPCA (peptidase, mitochondrial processing subunit alpha)
- PMPCB (peptidase, mitochondrial processing subunit beta)
- TOMM34 (translocase of outer mitochondrial membrane 34)
- UQCRC1 (ubiquinol-cytochrome c reductase core protein 1)

Genes annotated directly: involved in, IEA (13):
- RALA (RAS like proto-oncogene A)
- FKBP8 (FKBP prolyl isomerase 8)
- ISG15 (ISG15 ubiquitin like modifier)
- EIF2AK1 (eukaryotic translation initiation factor 2 alpha kinase 1)
- AIP (aryl hydrocarbon receptor interacting protein)
- TOMM40 (translocase of outer mitochondrial membrane 40)
- MAVS (mitochondrial antiviral signaling protein)
- HK2 (hexokinase 2)
- PINK1 (PTEN induced kinase 1)
- BCAP31 (B cell receptor associated protein 31)
- TSPO (translocator protein)
- MTCH2 (mitochondrial carrier 2)
- MARCHF5 (membrane associated ring-CH-type finger 5)

Further genes annotated to more specific terms (30):
TOMM7, TIMM21, TIMM23, TOMM40L, DNAJC15, I3LDV8, OXA1L, TIMM17A, DNLZ, DNAJC19, TOMM20L, COX18, TIMM44, A0A287AD92, TOMM20, BCS1L, TMEM126A, LOC100513346, MAIP1, TOMM22, TOMM70, A0A8W4F8N9, MTX1, HSPA4, TIMM17B,
MTCH1, GRPEL2, TIMM50, MTX3, ROMO1
